# Global developmental delay-facial dysmorphism-hands and feet anomalies syndrome

Organism: Homo sapiens
Source: Orphanet rare diseases and associated genes

Associated genes (1):
- CUL3 (cullin 3): disease-causing germline mutation(s) (loss of function), PMID:39301775

Identifier: ORPHA:716116
Parent terms: is a Multiple congenital anomalies/dysmorphic syndrome-intellectual disability; is a Genetic multiple congenital anomalies/dysmorphic syndrome-intellectual disability
